Organism: Mus musculus
Source: Mouse Genome Informatics, Mammalian Phenotype annotations of single-gene genotypes

Genes whose perturbation gives this phenotype (9):
- Atr (ataxia telangiectasia and Rad3 related): Atr<tm1Ofc>/Atr<tm1Ofc> PMID:31489491
- Bmi1 (Bmi1 proto-oncogene, polycomb ring finger): Bmi1<tm1Brn>/Bmi1<tm1Brn> PMID:30906217
- Cpeb3 (cytoplasmic polyadenylation element binding protein 3): Cpeb3<em1Gaoxu>/Cpeb3<em1Gaoxu> PMID:34930897
- Crybb2 (crystallin, beta B2): Crybb2<tm1Itl>/Crybb2<tm1Itl> PMID:25245288
- Foxl2 (forkhead box L2): Foxl2<tm1Tre>/Foxl2<tm1Tre> PMID:14736745
- Gja1 (gap junction protein, alpha 1): Gja1<M1Jrt>/Gja1<+> PMID:19259389
- Irs2 (insulin receptor substrate 2): Irs2<tm1.1With>/Irs2<tm1.1With> PMID:17329594
- Ntrk2 (neurotrophic tyrosine kinase, receptor, type 2): Ntrk2<tm1Rohr>/Ntrk2<tm1Rohr> PMID:15013804
- Taf4b (TATA-box binding protein associated factor 4b): Taf4b<tm1Rtj>/Taf4b<tm1Rtj> PMID:17207475

Phenotype: decreased granulosa cell proliferation
reduction in the expansion rate of a granulosa cell population by cell division
Identifier: MP:0031018
Synonyms: reduced granulosa cell proliferation
Parent terms: is a decreased cell proliferation; is a abnormal granulosa cell proliferation
